# inner ear receptor cell stereocilium organization (GO:0060122)

Organism: Mus musculus
Source: miEAA, GO Annotations indirect mature

microRNAs (53):
mmu-miR-10a-5p, mmu-miR-10b-5p, mmu-miR-124-3p, mmu-miR-146a-5p, mmu-miR-17-5p, mmu-miR-1955-5p, mmu-miR-1a-3p, mmu-miR-212-5p, mmu-miR-219a-5p, mmu-miR-223-3p, mmu-miR-23b-3p, mmu-miR-290a-5p, mmu-miR-292a-5p, mmu-miR-297b-3p, mmu-miR-297c-3p, mmu-miR-3090-3p, mmu-miR-329-3p, mmu-miR-338-5p, mmu-miR-339-5p, mmu-miR-343, mmu-miR-3473c, mmu-miR-34b-5p, mmu-miR-3572-3p, mmu-miR-362-3p, mmu-miR-381-3p,
mmu-miR-451a, mmu-miR-466a-3p, mmu-miR-466d-3p, mmu-miR-466e-3p, mmu-miR-466f-3p, mmu-miR-466i-3p, mmu-miR-466l-3p, mmu-miR-466n-3p, mmu-miR-466q, mmu-miR-467b-3p, mmu-miR-467c-3p, mmu-miR-467d-3p, mmu-miR-467e-3p, mmu-miR-467f, mmu-miR-467g, mmu-miR-471-3p, mmu-miR-488-3p, mmu-miR-504-5p, mmu-miR-539-3p, mmu-miR-568, mmu-miR-669c-3p, mmu-miR-669f-3p, mmu-miR-669m-3p, mmu-miR-7013-3p, mmu-miR-7217-5p,
mmu-miR-758-3p, mmu-miR-7b-5p, mmu-miR-9-5p
